GO term: regulation of apoptotic process
Species: Sus scrofa
Database: Gene Ontology annotations
Description: Any process that modulates the occurrence or rate of cell death by apoptotic process.
Identifier: GO:0042981
Parent terms: is a regulation of programmed cell death
Regulates: regulates apoptotic process
Child terms with annotated genes: regulation of muscle cell apoptotic process (29); regulation of myeloid cell apoptotic process (11); regulation of glial cell apoptotic process (7); positive regulation of apoptotic process (268); negative regulation of apoptotic process (419); regulation of neuron apoptotic process (101); regulation of apoptosis involved in tissue homeostasis (1); regulation of apoptotic process in bone marrow cell (1); regulation of epithelial cell apoptotic process (15); regulation of apoptotic process involved in development (3); regulation of leukocyte apoptotic process (31); regulation of anoikis (14); regulation of fibroblast apoptotic process (7); regulation of endothelial cell apoptotic process (28); regulation of mesenchymal cell apoptotic process (1); regulation of apoptotic signaling pathway (178)
Aspect: biological process
Further genes annotated only to more specific terms: 598
Evidence codes: IBA biological aspect of ancestor; IEA electronic annotation; ISS sequence or structural similarity

Genes annotated directly (3):
- BAG6 (BAG cochaperone 6): involved in, IEA; ISS
- FBXO10 (F-box protein 10): involved in, IBA; IEA
- IRF3 (interferon regulatory factor 3): involved in, IEA; ISS

Genes annotated directly: involved in, IEA (98):
ACER2 AGTR2 AKT1S1 ALPK2 APAF1 APEX1 APOE ARRB1 ATF4 ATF5 ATG7 BAK1 BAX BCL10 BCL2A1 BCL2L1 BCL2L10 BCL2L11 BCL2L12 BCL2L13 BCL2L14 BCL2L15 BCL2L2 BCL3 BID
BIRC2 BOK CAAP1 CARD10 CARD11 CARD14 CARD9 CASP1 CASP10 CASP2 CASP8 CASP9 CD44 CFLAR CITED1 CRADD DAPK1 DDX42 DEDD DFFA DLG5 F1SV36 FADD FAS FATE1
HNRNPK HRK HS1BP3 IKZF3 KDSR LOC100622590 LRP6 MCL1 NAE1 NF2 NOD2 NOP53 NOTCH3 PDCD5 PEA15 PHLPP1 PLSCR3 POU2F2 PPP1R13B PXT1 PYCARD RASSF6 RBM25 RIPK2 RIPK3
RSL1D1 RTKN SFRP2 SPHK2 STAT1 STK26 TARDBP TGM2 TIPE1 TIPE2 TIPE3 TNFAIP8 TOMM70 TOX3 TP53BP2 TRAF1 TRAF2 TRAF3 TRAF4 TRAF5 TRAF6 TRIM24 ZBTB7A

Genes annotated directly: involved in, IBA (21):
- PINK1 (PTEN induced kinase 1)
- JAK2 (Janus kinase 2)
- ANP32E (acidic nuclear phosphoprotein 32 family member E)
- TP73 (tumor protein p73)
- CUPIN1 (cupin superfamily member 1)
- HIP1R (huntingtin interacting protein 1 related)
- LOC110258488 (ubiquitin carboxyl-terminal hydrolase 17-like protein 6)
- CLU (clusterin)
- A0A8W4FD34
- ANP32A (acidic nuclear phosphoprotein 32 family member A)
- HIP1 (huntingtin interacting protein 1)
- DYNAP (dynactin associated protein)
- A0A287BGM8
- LOC100515534 (ubiquitin carboxyl-terminal hydrolase 42)
- JAK3 (Janus kinase 3)
- LOC100626328 (ubiquitin carboxyl-terminal hydrolase 17-like protein 6)
- TP53 (tumor protein p53)
- AGT (angiotensinogen)
- TP63 (tumor protein p63)
- A0A286ZRB2
- USP36 (ubiquitin specific peptidase 36)

Genes annotated directly: involved in, ISS (4):
GJA1 HSP90AA1 MYC SOX9

Complexes and other annotated entities (1):
- sRNA (ENSSSCG00070000682.1): involved in, IEA
